Organism: Homo sapiens
Source: Enrichr library Rare Diseases AutoRIF ARCHS4 Predictions
Set type: genes associated with a disease
Resource: https://amp.pharm.mssm.edu/geneshot/

Genes (200):
ACIN1, AKT1, ALPK3, AMPD1, ANAPC2, ANKRD52, ANO6, ANXA11, ARAP1, ARFGAP1, ARFGEF2, ARHGEF11, ARHGEF2, ATP2A2, ATRN, ATXN2L, ATXN7L3, BAG6, BLTP2, C6orf89, CA3, CACNA1S, CAPNS1, CARM1, CASQ1,
CAST, CDC42BPB, CH17-472G23.4, CHPF2, CLASRP, CLCN7, CLUH, CMTR1, CMYA5, DCAF6, DNASE1L1, DNM2, DVL1, DVL3, ECPAS, EHBP1L1, EIF4G1, ERF, ESRRA, FAM120A, FBRS, FLII, FURIN, FYCO1, GAA,
GAK, GBF1, GCN1, GNS, GTF3C1, H6PD, HDLBP, HECTD1, HIPK3, HTT, HUWE1, IGF2R, IL13RA1, ILRUN, INF2, INPPL1, INTS1, ISY1-RAB43, KDM2A, KDM5C, KHNYN, KIF13A, KIF1C, KLF13, KLHL40,
KLHL41, KMT2B, LAMP1, LENG8, LRP1, MAP4, MAPKAPK2, MEF2D, MFN2, MINK1, MLLT6, MOGS, MPRIP, MYBPC1, MYF6, MYH9, MYO18A, MYO9B, MYOT, MYOZ1, MYPN, NCOR2, NDST1, NFE2L1, NOMO1,
NOMO2, NOP9, NPLOC4, NT5C1A, NUCB1, NUMA1, OBSCN, OGDH, OGFR, OPTN, PACSIN2, PACSIN3, PBX2, PCNX3, PDE4DIP, PDLIM3, PGM1, PHRF1, PICALM, PKD1P1, PLEKHM2, PLXNB2, PNPLA6, PPP1R12C, PPP1R3A,
PPP1R3C, PPP6R1, PRKACA, PRPF8, PRR12, PRRC2A, PTPN23, PYGM, RALGAPB, RAPGEF1, REXO1, RNF169, RP11-766F14.2, RP11-958N24.1, RPS6KA3, RRBP1, RXRA, RYR1, SBF1, SBNO2, SCAF1, SCN4A, SDF4, SEC16A, SEC61A1,
SEPTIN9, SH3BP5L, SKI, SLC12A4, SLC39A7, SLC4A2, SMG5, SP1, SRCAP, SRRM2, SUPT6H, SVIL, SYNPO, TAOK2, TBC1D9B, TCEA3, TEP1, TGOLN2, TLN1, TM9SF4, TMBIM1, TMEM127, TMEM259, TMEM63B, TPCN1,
TRAPPC10, TRIP12, TRRAP, TTN, TXLNB, UBE3C, UBR3, UBR4, UPF1, USP19, USP24, VPS13D, WDR26, WDR81, WDTC1, WNK1, XIRP2, ZBTB47, ZC3H7B, ZDHHC5, ZFP91, ZNF592, ZNF710, ZNF865, ZSWIM8

Gene set: Aquagenic pruritus
